# BL7222 (GCN1L1)

Organism: Homo sapiens
Source: Harmonizome dataset NURSA Protein Complexes
Set type: protein complex
Association: protein-protein complex associations by identification of protein in complex recovered using IP-MS
Measurement: protein complex by immuno-precipitation followed by mass spectrometry

Genes (30):
ACTG1, TOP2A, HSPA8, CYFIP1, TUBB4B, TUBB2A, KDM1A, ZBTB21, TUBA3E, TUBB, PCBP2, TUBB6, RPL7, CEP170, CTBP1, EIF2B1, CTBP2, DDX17, ATP8B3, GATAD2B, TUBA1C, ZEB1, HSPA2, RPL8, ESR2,
PGAM5, HSPA6, DNM2, HSPA5, RBBP7
